Organism: Homo sapiens
Source: ChEA3, GTEx co-expression library
Content: the 300 genes whose expression follows the factor's most closely across GTEx samples

Co-expressed genes (300):
NAA50, COA7, MYH14, RAD23B, ZBTB43, TRIAP1, EIF3J, PSMD11, NOP16, TMEM11, PREP, UTP15, PGAM5, FBXO28, DNTTIP2, RRS1, ABRAXAS2, BYSL, MMAA, WDR43, ZNF770, UBQLN1, MRPL14, FHIP1A, CLIP1,
YTHDF2, AP4E1, AIMP2, UQCC4, CRKL, LTV1, TWNK, PSMD12, VTA1, SAR1B, PSMD3, PEX13, CHAC1, PSMD7, RRP15, LSG1, GPATCH4, USP38, NUDT19, EXOC8, PTP4A1, GOLGA4, TSR1, NAA30, PUS7,
SMPDL3A, OSBPL6, KEAP1, EIF2S2, PUS3, ZNF512, HECTD1, RPF2, CLPX, ABCF1, MAPK6, POP7, TRMT10C, RNF6, METTL2A, UTP11, EI24, EIF4G1, MRM3, KPNA1, DNAJB6, SMAD1, CUL4A, NHLRC1, DPP9,
LINC01956, PHF5A, MAPKAPK5, NOL10, TRIB3, KCNJ14, CNKSR1, TMEM8B, HOXC10, TEAD4, RPUSD4, SMG1, SOCS6, NEDD4, NOP14, PTPN3, EMC6, PPID, EIF1AD, ZW10, UBE3C, UBE2G1, CSNK2A1, NRIP1, NLN,
EIF3A, SRFBP1, LARP4, UBAC1, RPP14, WHAMM, SPPL2A, MIOS, CCT6A, MRPS35, GRWD1, BAG3, MKNK2, RYR1, CLUH, DDI2, KPNA4, OGFOD1, WDR74, G3BP1, AIP, HOXC9, NOP2, CCDC47, KPNA3,
E2F6, LINC02541, MRPL58, CEBPA-DT, CDV3, ETF1, MCU, RAD23A, HDGF, TRIM72, MRPS18A, SPRTN, NCBP2AS2, DENND2C, ALKBH2, JPH1, NOP9, METTL2B, EIF2S1, CARS1, EN1, USF3, AFG3L2, KLHL41, MRPS17,
SRP68, STAC3, NARS1, IP6K3, L2HGDH, TFB2M, MARS2, MAGED2, MYO18A, POLR1G, NOM1, ZXDB, SMTNL2, PLAA, ELOA, KDM7A, C5orf22, PDF, CGB7, TIMM29, ZMYM3, B3GNT5, EGLN1, PPP6C, RRN3,
RAPSN, ZCCHC10, OPTN, CUL5, JSRP1, BCL2L13, BMS1, PYROXD1, KLHL40, CCDC43, GUF1, PNO1, FLAD1, YTHDF1, TNNI2, FEM1A, KICS2, LRRC66, SIX4, MED13, NIFK, MRPS30, NUFIP1, MCUR1, DPH2,
MIX23, FASTKD5, C15orf61, RORC, KRR1, MID2, ABCF2, LRRC47, PTRH2, TMEM107, LBX1, IFRD2, GNL2, IDE, INTS3, YBX3, MYOZ1, UBE3A, KCMF1, URB2, TNNC2, ABCA5, WAPL, BBS1, SGCE,
CEP20, PCNT, NDFIP2, ADRM1, UCK2, KCNJ11, POLE3, MAFA, UQCC3, NUDT15, CHRNB1, CHMP1B, SEH1L, PYGM, AKT1S1, TACC2, ATG101, POLR3E, CACNG6, MAK16, FASTKD2, PRELID3B, HOXA7, FYTTD1, CYB5R1,
WWP1, MRPL15, RPS6KA3, PRKAR2A, CNPY4, SCN4A, PGM1, ENO3, PPTC7, HJV, ECPAS, NHEJ1, DHX29, ZNF598, MYBPC2, ESRRA, PSMD14, FAHD1, YRDC, UBIAD1, MYBPC1, TCF25, PACS1, VDAC1, GPR157,
DNAJC2, ZNF135, PDE12, MRPS16, UCHL3, LINGO4, KLHL30, CACNG1, BEST3, FHL3, KCNA7, KLF10, HCCS, IMP3, SLC22A5, STBD1, SLC16A10, TBX15, POPDC3, ANKRD23, NAA15, PPP1R27, OSBPL11, STRADA, TNNT3

Transcription factor: CEBPG (CCAAT enhancer binding protein gamma)
